Organism: Dictyostelium discoideum
Source: Gene Ontology annotations
Aspect: biological process
Evidence codes: IBA biological aspect of ancestor

Genes annotated directly: involved in, IBA (4):
- DDB_G0283687 (RNA recognition motif-containing protein RRM)
- vps20 (SNF7 family protein)
- vps32 (SNF7 family protein)
- vps60 (SNF7 family protein)

Further genes annotated to more specific terms (1):
- DDB_G0277133 (SNF7 family protein)

GO term: nuclear membrane reassembly
The reformation of the nuclear membranes following their breakdown in the context of a normal process.
Identifier: GO:0031468
Parent terms: is a membrane assembly; is a nuclear membrane organization
Child terms with annotated genes: mitotic nuclear membrane reassembly (1)
